Organism: Homo sapiens
Source: Harmonizome dataset InterPro Predicted Protein Domain Annotations
Set type: protein domain
Association: protein-protein domain associations by sequence similarity to domain signatures
Measurement: association by computational motif search

Genes (7):
B4GALT6, B4GALT7, B4GALT3, B4GALT5, B4GALT1, B4GALT2, B4GALT4

Gene set: Beta-1,4-galactosyltransferase
Link: https://www.ebi.ac.uk/interpro/entry/IPR003859
